GO term: aminopeptidase activity
Species: Candida dubliniensis CD36
Database: Gene Ontology annotations
Description: Catalysis of the hydrolysis of a single N-terminal amino acid residue from a polypeptide chain.
Identifier: GO:0004177
Parent terms: is a exopeptidase activity
Child terms with annotated genes: cysteine-type aminopeptidase activity (1); metalloaminopeptidase activity (4)
Aspect: molecular function
Evidence codes: IEA electronic annotation

Genes annotated directly (2):
- LAP4 (Lap4p): enables, IEA
- LAP41 (metalloaminopeptidase): enables, IEA

Further genes annotated to more specific terms (5):
CD36_15330, CD36_83570, LAP3, CD36_32790, CD36_10150
